Organism: Homo sapiens
Source: Harmonizome dataset Sanger Dependency Map Cancer Cell Line Proteomics
Set type: cell line
Association: gene-cell line associations by differential expression of genes across cell lines
Measurement: protein expression by mass spectrometry

Higher abundance (98):
- POLR1D (RNA polymerase I and III subunit D)
- LINC01254 (long independently transcribed non-coding RNA 1254)
- S100A13 (S100 calcium binding protein A13)
- PEX19 (peroxisomal biogenesis factor 19)
- CUTA (cutA divalent cation tolerance homolog)
- METTL9 (methyltransferase 9, His-X-His N1(pi)-histidine)
- CD320 (CD320 molecule)
- TACC1 (transforming acidic coiled-coil containing protein 1)
- ASAH1 (N-acylsphingosine amidohydrolase 1)
- ZFAND6 (zinc finger AN1-type containing 6)
- NUP50 (nucleoporin 50)
- SYAP1 (synapse associated protein 1)
- ATOX1 (antioxidant 1 copper chaperone)
- TIMM8A (translocase of inner mitochondrial membrane 8A)
- HYPK (huntingtin interacting protein K)
- RSRC2 (arginine and serine rich coiled-coil 2)
- ZNF706 (zinc finger protein 706)
- OR52N2 (olfactory receptor family 52 subfamily N member 2)
- KIF20B (kinesin family member 20B)
- QDPR (quinoid dihydropteridine reductase)
- CTHRC1 (collagen triple helix repeat containing 1)
- SKP1 (S-phase kinase associated protein 1)
- SMS (spermine synthase)
- SORT1 (sortilin 1)
- ISCU (iron-sulfur cluster assembly enzyme)
- EPS15L1 (epidermal growth factor receptor pathway substrate 15 like 1)
- HSPE1 (heat shock protein family E (Hsp10) member 1)
- LAMTOR5 (late endosomal/lysosomal adaptor, MAPK and MTOR activator 5)
- FKBP1A (FKBP prolyl isomerase 1A)
- BOLA1 (bolA family member 1)
- MYCBP (MYC binding protein)
- PIR (pirin)
- LSM8 (LSM8 homolog, U6 small nuclear RNA associated)
- S100A1 (S100 calcium binding protein A1)
- VAT1 (vesicle amine transport 1)
- GM2A (ganglioside GM2 activator)
- OTUD6B (OTU deubiquitinase 6B)
- PRDX3 (peroxiredoxin 3)
- CUL4B (cullin 4B)
- AAK1 (AP2 associated kinase 1)
- COMMD6 (COMM domain containing 6)
- SDCBP (syndecan binding protein)
- SNAP29 (synaptosome associated protein 29)
- SLC39A10 (solute carrier family 39 member 10)
- FAM193B (family with sequence similarity 193 member B)
- TPM3 (tropomyosin 3)
- COL9A3 (collagen type IX alpha 3 chain)
- TOX4 (TOX high mobility group box family member 4)
- MRPS28 (mitochondrial ribosomal protein S28)
- MED10 (mediator complex subunit 10)
- RPLP2 (ribosomal protein lateral stalk subunit P2)
- COMMD8 (COMM domain containing 8)
- HBD (hemoglobin subunit delta)
- CYCS (cytochrome c, somatic)
- FIS1 (fission, mitochondrial 1)
- TOMM6 (translocase of outer mitochondrial membrane 6)
- UBQLN1 (ubiquilin 1)
- DPY30 (dpy-30 histone methyltransferase complex regulatory subunit)
- NDUFA5 (NADH:ubiquinone oxidoreductase subunit A5)
- NDUFA2 (NADH:ubiquinone oxidoreductase subunit A2)
- NFU1 (NFU1 iron-sulfur cluster scaffold)
- AGA (aspartylglucosaminidase)
- NEU1 (neuraminidase 1)
- COX5B (cytochrome c oxidase subunit 5B)
- ATP6V1G1 (ATPase H+ transporting V1 subunit G1)
- PBDC1 (polysaccharide biosynthesis domain containing 1)
- EIF4EBP1 (eukaryotic translation initiation factor 4E binding protein 1)
- TAF10 (TATA-box binding protein associated factor 10)
- CCDC43 (coiled-coil domain containing 43)
- LSM3 (LSM3 homolog, U6 small nuclear RNA and mRNA degradation associated)
- SF3B4 (splicing factor 3b subunit 4)
- LOC105374084
- ANKS1A (ankyrin repeat and sterile alpha motif domain containing 1A)
- NDE1 (nudE neurodevelopment protein 1)
- TBCA (tubulin folding cofactor A)
- MANF (mesencephalic astrocyte derived neurotrophic factor)
- NDUFAB1 (NADH:ubiquinone oxidoreductase subunit AB1)
- EIF1 (eukaryotic translation initiation factor 1)
- NDUFA8 (NADH:ubiquinone oxidoreductase subunit A8)
- CCDC167 (coiled-coil domain containing 167)
- STAM (signal transducing adaptor molecule)
- RPLP1 (ribosomal protein lateral stalk subunit P1)
- PEA15 (proliferation and apoptosis adaptor protein 15)
- SPRY4 (sprouty RTK signaling antagonist 4)
- NUP62 (nucleoporin 62)
- SUPT20HL1 (SUPT20H like 1)
- MRPL12 (mitochondrial ribosomal protein L12)
- AARS2 (alanyl-tRNA synthetase 2, mitochondrial)
- ARMC9 (armadillo repeat containing 9)
- COMMD9 (COMM domain containing 9)
- GNPTAB (N-acetylglucosamine-1-phosphate transferase subunits alpha and beta)
- ATP6V1F (ATPase H+ transporting V1 subunit F)
- ISCA2 (iron-sulfur cluster assembly 2)
- CGGBP1 (CGG triplet repeat binding protein 1)
- LAMP2 (lysosome associated membrane protein 2)
- PACSIN2 (protein kinase C and casein kinase substrate in neurons 2)
- HS1BP3 (HCLS1 binding protein 3)
- INIP (INTS3 and NABP interacting protein)

Lower abundance (96):
- MAP2K7 (mitogen-activated protein kinase kinase 7)
- HNRNPH3 (heterogeneous nuclear ribonucleoprotein H3)
- NRGN (neurogranin)
- SFN (stratifin)
- TBC1D23 (TBC1 domain family member 23)
- MAN2C1 (mannosidase alpha class 2C member 1)
- MAP1B (microtubule associated protein 1B)
- NXF1 (nuclear RNA export factor 1)
- PLRG1 (pleiotropic regulator 1)
- PHPT1 (phosphohistidine phosphatase 1)
- HNRNPL (heterogeneous nuclear ribonucleoprotein L)
- ABCB6 (ATP binding cassette subfamily B member 6 (LAN blood group))
- HNRNPA2B1 (heterogeneous nuclear ribonucleoprotein A2/B1)
- FLNB (filamin B)
- HOMER3 (homer scaffold protein 3)
- CTCF (CCCTC-binding factor)
- RPL34 (ribosomal protein L34)
- DNAJC21 (DnaJ heat shock protein family (Hsp40) member C21)
- C19orf53 (chromosome 19 open reading frame 53)
- ERGIC3 (ERGIC and golgi 3)
- PSMD5 (proteasome 26S subunit, non-ATPase 5)
- PRCC (proline rich mitotic checkpoint control factor)
- BCLAF1 (BCL2 associated transcription factor 1)
- C20orf204 (chromosome 20 open reading frame 204)
- WAPL (WAPL cohesin release factor)
- RBM7 (RNA binding motif protein 7)
- RFC5 (replication factor C subunit 5)
- CBX5 (chromobox 5)
- NOP56 (NOP56 ribonucleoprotein)
- ZC3H18 (zinc finger CCCH-type containing 18)
- MECR (mitochondrial trans-2-enoyl-CoA reductase)
- FSCN1 (fascin actin-bundling protein 1)
- HNRNPR (heterogeneous nuclear ribonucleoprotein R)
- FHL2 (four and a half LIM domains 2)
- MFAP1 (microfibril associated protein 1)
- NDUFB11 (NADH:ubiquinone oxidoreductase subunit B11)
- SRSF1 (serine and arginine rich splicing factor 1)
- STK38 (serine/threonine kinase 38)
- UBXN4 (UBX domain protein 4)
- NUB1 (negative regulator of ubiquitin like proteins 1)
- EXOC1 (exocyst complex component 1)
- PCYT1B (phosphate cytidylyltransferase 1B, choline)
- TNC (tenascin C)
- SNRPD1 (small nuclear ribonucleoprotein D1 polypeptide)
- EIF4G3 (eukaryotic translation initiation factor 4 gamma 3)
- CDC40 (cell division cycle 40)
- YTHDC1 (YTH N6-methyladenosine RNA binding protein C1)
- KHDRBS1 (KH RNA binding domain containing, signal transduction associated 1)
- WDR5 (WD repeat domain 5)
- ANO6 (anoctamin 6)
- SS18 (SS18 subunit of BAF chromatin remodeling complex)
- EXOSC3 (exosome component 3)
- TTC22 (tetratricopeptide repeat domain 22)
- SF3B3 (splicing factor 3b subunit 3)
- SRSF7 (serine and arginine rich splicing factor 7)
- ERO1B (endoplasmic reticulum oxidoreductase 1 beta)
- THRAP3 (thyroid hormone receptor associated protein 3)
- LDB3 (LIM domain binding 3)
- PRPF19 (pre-mRNA processing factor 19)
- CHTOP (chromatin target of PRMT1)
- RPL3 (ribosomal protein L3)
- RAE1 (ribonucleic acid export 1)
- SYNCRIP (synaptotagmin binding cytoplasmic RNA interacting protein)
- NUP43 (nucleoporin 43)
- SLTM (SAFB like transcription modulator)
- TPPP (tubulin polymerization promoting protein)
- NUP133 (nucleoporin 133)
- TBK1 (TANK binding kinase 1)
- NBAS (NBAS subunit of NRZ tethering complex)
- SAP18 (Sin3A associated protein 18)
- SNRNP70 (small nuclear ribonucleoprotein U1 subunit 70)
- RTTN (rotatin)
- UTP3 (UTP3 small subunit processome component)
- CAV1 (caveolin 1)
- WDR75 (WD repeat domain 75)
- APOL4 (apolipoprotein L4)
- RPL28 (ribosomal protein L28)
- PAF1 (PAF1 component of Paf1/RNA polymerase II complex)
- ADRM1 (ADRM1 26S proteasome ubiquitin receptor)
- SEH1L (SEH1 like nucleoporin)
- HSPA6 (heat shock protein family A (Hsp70) member 6)
- TAOK1 (TAO kinase 1)
- SRSF2 (serine and arginine rich splicing factor 2)
- IMP4 (IMP U3 small nucleolar ribonucleoprotein 4)
- RBM39 (RNA binding motif protein 39)
- DDX52 (DExD-box helicase 52)
- ZNF292 (zinc finger protein 292)
- CD109 (CD109 molecule)
- RPL10 (ribosomal protein L10)
- MORF4L1 (mortality factor 4 like 1)
- DAPK3 (death associated protein kinase 3)
- NOL8 (nucleolar protein 8)
- THUMPD1 (THUMP domain 1 NAT10 acetyltransferase adaptor)
- RBMX (RNA binding motif protein X-linked)
- FECH (ferrochelatase)
- POLR2B (RNA polymerase II subunit B)

Gene set: SH-4
cell line derived from Melanoma Tumour (Cell Model Passports, SIDM01079)
Link: https://cellmodelpassports.sanger.ac.uk/passports/SIDM01079
